Organism: Homo sapiens
Source: miEAA, miRPathDB GO Biological process mature

microRNAs (2):
- hsa-miR-3134
- hsa-miR-145-5p

microRNA set: response to sorbitol
